# glucose-6-phosphate isomerase activity

Organism: Mus musculus
Source: Gene Ontology annotations
Aspect: molecular function
Evidence codes: IBA biological aspect of ancestor; IDA direct assay; IEA electronic annotation; IMP mutant phenotype; ISO sequence orthology

Catalysis of the reaction: alpha-D-glucose 6-phosphate = beta-D-fructose 6-phosphate.

Genes annotated directly (1):
- Gpi1 (glucose-6-phosphate isomerase 1): enables, IDA (occurs in metanephros) PMID:1180875; IDA PMID:1235912; IDA (occurs in blood) PMID:15155459; IDA (occurs in erythrocyte) PMID:1582174; 35 more

Identifier: GO:0004347
Parent terms: is a intramolecular oxidoreductase activity, interconverting aldoses and ketoses
